Disease: cervix uteri carcinoma in situ
Species: Danio rerio
Database: Alliance of Genome Resources disease annotations
Description: An uterus carcinoma in situ that is located in the uterine cervix.
Identifier: DOID:8991
Synonyms: carcinoma in situ of cervix; carcinoma in situ of uterine cervix; carcinoma of cervix stage 0; cervical intraepithelial neoplasia; Cervical Intraepithelial Neoplasia, Grade III; cervical intraepithelial neoplasia grade III with severe dysplasia
Parent terms: is a Uterine Cervical Neoplasms; is a uterus carcinoma in situ
Evidence codes: IEA electronic annotation

Associated genes (59):
- ctnna1 (catenin alpha 1): marker via orthology, IEA based on CTNNA1 (Hsa)
- mhc2d8.45b1 (major histocompatibility complex class II d8.45b1): implicated via orthology, IEA based on HLA-DRB1 (Hsa)
- hdac1 (histone deacetylase 1): marker via orthology, IEA based on HDAC1 (Hsa)
- csf1ra (colony stimulating factor 1 receptor, a): marker via orthology, IEA based on CSF1R (Hsa)
- tert (telomerase reverse transcriptase): marker via orthology, IEA based on TERT (Hsa)
- rela (RELA proto-oncogene, NF-kB subunit a): marker via orthology, IEA based on RELA (Hsa)
- cadm1b (cell adhesion molecule 1b): marker via orthology, IEA based on CADM1 (Hsa)
- mgp (matrix Gla protein): marker via orthology, IEA based on MGP (Hsa)
- im:7151449 (im:7151449): marker via orthology, IEA based on CD46 (Hsa)
- dlg1a (discs large MAGUK scaffold protein 1a): marker via orthology, IEA based on DLG1 (Hsa)
- vegfab (vascular endothelial growth factor Ab): marker via orthology, IEA based on VEGFA (Hsa)
- dlg1b (discs large MAGUK scaffold protein 1b): marker via orthology, IEA based on DLG1 (Hsa)
- cdkn1ba (cyclin dependent kinase inhibitor 1Ba): marker via orthology, IEA based on CDKN1B (Hsa)
- adam9b (ADAM metallopeptidase domain 9b): marker via orthology, IEA based on ADAM9 (Hsa)
- thrb (thyroid hormone receptor beta): implicated via orthology, IEA based on THRB (Hsa)
- bcl2b (BCL2 apoptosis regulator b): marker via orthology, IEA based on BCL2 (Hsa)
- igfbp3 (insulin like growth factor binding protein 3): marker via orthology, IEA based on IGFBP3 (Hsa)
- msh2 (mutS homolog 2 (E. coli)): marker via orthology, IEA based on MSH2 (Hsa)
- vegfaa (vascular endothelial growth factor Aa): marker via orthology, IEA based on VEGFA (Hsa)
- ccnd1 (cyclin D1): marker via orthology, IEA based on CCND1 (Hsa)
- skp2 (S-phase kinase-associated protein 2, E3 ubiquitin protein ligase): marker via orthology, IEA based on SKP2 (Hsa)
- srsf1b (serine and arginine rich splicing factor 1b): marker via orthology, IEA based on SRSF1 (Hsa)
- mmp2 (matrix metallopeptidase 2): marker via orthology, IEA based on MMP2 (Hsa)
- ptena (phosphatase and tensin homolog A): marker via orthology, IEA based on PTEN (Hsa)
- ccng1 (cyclin G1): marker via orthology, IEA based on CCNG1 (Hsa)
- mhc2dcb (major histocompatibility complex class II DCB gene): implicated via orthology, IEA based on HLA-DRB1 (Hsa)
- dre-mir-21-2 (microRNA 21-2): marker via orthology, IEA based on MIR21 (Hsa)
- il1b (interleukin 1, beta): implicated via orthology, IEA based on IL1B (Hsa)
- si:ch211-241b2.5 (si:ch211-241b2.5): marker via orthology, IEA based on CD274 (Hsa)
- cdk4 (cyclin dependent kinase 4): marker via orthology, IEA based on CDK4 (Hsa)
- bcl2a (BCL2 apoptosis regulator a): marker via orthology, IEA based on BCL2 (Hsa)
- adam9a (ADAM metallopeptidase domain 9a): marker via orthology, IEA based on ADAM9 (Hsa)
- stat3 (signal transducer and activator of transcription 3 (acute-phase response factor)): marker via orthology, IEA based on STAT3 (Hsa)
- srsf1a (serine and arginine rich splicing factor 1a): marker via orthology, IEA based on SRSF1 (Hsa)
- cadm1a (cell adhesion molecule 1a): marker via orthology, IEA based on CADM1 (Hsa)
- mlh1 (mutL homolog 1, colon cancer, nonpolyposis type 2 (E. coli)): marker via orthology, IEA based on MLH1 (Hsa)
- mhc2dab (major histocompatibility complex class II DAB gene): implicated via orthology, IEA based on HLA-DRB1 (Hsa)
- tlr9 (toll-like receptor 9): marker via orthology, IEA based on TLR9 (Hsa)
- ptenb (phosphatase and tensin homolog B): marker via orthology, IEA based on PTEN (Hsa)
- top2a (DNA topoisomerase II alpha): marker via orthology, IEA based on TOP2A (Hsa)
- phb1 (prohibitin 1): marker via orthology, IEA based on PHB1 (Hsa)
- faslg (Fas ligand (TNF superfamily, member 6)): marker via orthology, IEA based on FASLG (Hsa)
- ptgs2a (prostaglandin-endoperoxide synthase 2a): marker via orthology, IEA based on PTGS2 (Hsa)
- dre-mir-21-1 (microRNA 21-1): marker via orthology, IEA based on MIR21 (Hsa)
- cdh1 (cadherin 1, type 1, E-cadherin (epithelial)): implicated via orthology, IEA based on CDH1 (Hsa)
- ccne1 (cyclin E1): marker via orthology, IEA based on CCNE1 (Hsa)
- ptgs2b (prostaglandin-endoperoxide synthase 2b): marker via orthology, IEA based on PTGS2 (Hsa)
- mhc2dbb (major histocompatibility complex class II DBB gene): implicated via orthology, IEA based on HLA-DRB1 (Hsa)
- cdkn2 (cyclin dependent kinase inhibitor 2): implicated via orthology, IEA based on CDKN2A (Hsa) | marker via orthology, IEA based on CDKN2A (Hsa); IEA based on CDKN2A (Hsa), CDKN2B (Hsa)
- cdkn1bb (cyclin dependent kinase inhibitor 1Bb): marker via orthology, IEA based on CDKN1B (Hsa)
- csf1rb (colony stimulating factor 1 receptor, b): marker via orthology, IEA based on CSF1R (Hsa)
- mhc2dgb (major histocompatibility complex class II DGB gene): implicated via orthology, IEA based on HLA-DRB1 (Hsa)
- tp73 (tumor protein p73): marker via orthology, IEA based on TP73 (Hsa)
- xiap (X-linked inhibitor of apoptosis): marker via orthology, IEA based on XIAP (Hsa)
- cdkn1a (cyclin dependent kinase inhibitor 1A): marker via orthology, IEA based on CDKN1A (Hsa)
- rb1 (retinoblastoma 1): marker via orthology, IEA based on RB1 (Hsa)
- si:dkey-30c15.12 (si:dkey-30c15.12): implicated via orthology, IEA based on CDH1 (Hsa)
- tp63 (tumor protein p63): marker via orthology, IEA based on TP63 (Hsa)
- hdac6 (histone deacetylase 6): marker via orthology, IEA based on HDAC6 (Hsa)
